Transcription factor: AKAP8L (A-kinase anchoring protein 8 like)
Species: Homo sapiens
Database: ChEA3 tissue library, breast
Content: genes co-expressed with the factor in samples of this tissue

Co-expressed genes (300):
MAPK8IP3, CLASRP, MIB2, IDUA, PTOV1, SPPL2B, ACAP3, TNFRSF14, AP1G2, HEXD, FAAP100, TYK2, RHOT2, RFNG, DMPK, ARFGAP1, RHPN1, C1orf159, ZBTB48, NOXA1, ANO8, ATG4B, TSC2, TELO2, CLCN7,
AGAP6, PNKP, TAF1C, ZNF692, ATP13A1, YJU2B, MZF1, TEPSIN, PIGQ, WASH2P, ZNF205, SLC25A29, APBB3, DTX3, CNKSR1, MAN2C1, RTEL1-TNFRSF6B, MYL5, TMEM259, RHBDF1, D2HGDH, HOOK2, CHTF18, PPP1R12C, TTLL3,
PIDD1, TAFAZZIN, WASH3P, CPT1B, FAM193B, PLXNB1, FAAH, CHKB-CPT1B, FAM156B, PRR36, TNK2, MYO15B, CEP131, LIME1, SCNN1D, HGS, AGAP5, CRACR2B, MAU2, RP11-514P8.6, TCIRG1, WDR6, MEGF6, HSF4, PILRB,
SHC2, CCDC159, AC093838.4, SNAPC4, WASH7P, CCDC57, SGSM2, DUS1L, TRMT2A, PCED1A, E4F1, FASTK, WDR90, TMEM175, KIFC2, STK36, LMNTD2, TUBGCP6, CCDC154, SIX5, SYMPK, PLA2G4B, ARHGAP33, SNRNP70, CHKB,
LRCH4, DPP7, PPP1R16A, HDAC10, NME3, GLI4, KDM4B, PRR22, XAB2, ZFTRAF1, MICALL2, NPIPA1, LMF1, RP11-274B21.3, AKAP17A, RING1, DHX34, CFAP410, ANAPC2, AC138969.4, HDAC7, AGER, NPIPB3, ZMIZ2, DCAF15,
PNPLA7, B4GALNT4, CSAD, CCNL2, RABEP2, IRF3, CPLX1, NPDC1, DGKQ, UBALD1, RGL2, CAPN10, INTS11, INPPL1, THBS3, NISCH, CPSF1, GRAMD1A, TSPOAP1, GSDMD, GAA, FHIP2B, ANKRD13D, FAHD2CP, LZTS2,
WASH6P, WASHC1, PKD1P6, ENGASE, IFT140, MICAL1, YPEL3, ROGDI, KAT2A, SSBP4, NFATC4, SLC49A3, SAP25, DENND6B, CENPT, LZTR1, AGAP4, TMEM86B, EME2, CC2D1A, PLEKHH3, NEIL1, ZNF862, GIGYF1, DNASE1L2,
CYBC1, TRMT1, ECHDC2, AGAP9, ADCK5, ARVCF, BICDL2, SIGIRR, CTBP1, SEMA6C, ZSCAN18, WBP1, RAB11FIP3, MTA1, NPIPB5, RP11-231C14.4, RTEL1, CTD-2583A14.11, TMEM198B, GPSM1, MED25, PARP10, SULT1A3, ADAMTS10, ZNF316,
BRF1, DMAP1, ASPSCR1, RASSF7, CROCC, KCTD13, MAP2K7, UCKL1, OGFR, SHARPIN, MCRIP1, PICK1, CCS, GGA1, TBC1D17, SFSWAP, P4HTM, TP53I13, RAB40C, HIP1R, PPP6R2, MBD6, VPS9D1, NPIPA7, ADAMTS13,
MROH1, RUSF1, ENKD1, SF3A2, MGRN1, ZC3H3, WDR24, CIAO3, INPP5E, CRIPAK, ATAD3B, SLC38A10, EPS8L1, CAMSAP3, CDK5RAP3, HAGHL, ABCA7, GABBR1, EML3, POLRMT, NEURL4, PKD1, EVA1B, ZNF865, ZNF653,
ZNF444, KMT5C, SHFL, LRRC56, FZR1, POLM, KMT2B, LENG8, LTBP3, RP11-34P13.15, USP20, MIIP, RNF31, CLK2, INTS3, HDAC6, SGSM3, IRF7, SPSB3, SH3GLB2, LMF2, EVI5L, ATN1, ZBTB17, PRRT2,
TOP3B, ZMAT1, SGSH, TECPR1, PIP5K1C, AMDHD2, STAT6, NUMA1, RP11-1212A22.4, HMG20B, PPP1R37, LCAT, DPH7, GPS1, ANKS3, CAPN15, FBXO46, MMP25, EVL, ZNF827, MTMR9LP, ABHD17A, NKD2, ARHGEF16, ZNF213
